Pancreas_Nakamura04_76genes
Homo sapiens, GeneSigDB

Table 2. List of 76 candidate genes for lymph node metastasis

Tissue: Pancreas
Study organism: Human
Platform: Custom cDNA Array
Source paper: PMID 14767473, Table21

Genes (70):
AARS1 AIM2 ANXA13 AP3D1 ASAH1 BABAM2 BSG C3 CCNI CCR7 CHCHD1 CSF1 DCTN5 DLG5 EEF1G EIF2B5 EMC10 EMILIN3 ENAH FARSA GANAB GCN1 GOT1 GPHRB GSS
GSTM1 HABP2 HADHA HPCAL1 IRF7 ITGB1 ITGB4 KIAA2013 LY6E MEIS2 MGA MICU1 MMP7 MORF4L1 MTF1 MYG1 NONO NPC2 NPM1 PFKM PI4KA PMEPA1 POLR3C PPP3CA PRDX6
PRSS8 PTBP3 PYGB RBM15B RPA2 RPS8 SLC27A3 SLC8B1 SMAD3 TFAP2C THBS2 TMEM214 TPM3 TRPC4AP UBA3 UBE2H USP22 WDR1 ZNF784 ZSCAN18
